# DG(22:1n9/0:0/18:3n3)

Organism: Homo sapiens
Source: Harmonizome dataset HMDB Metabolites of Enzymes
Set type: metabolite
Association: protein-metabolite associations by manual literature curation
Measurement: association by literature curation

Genes (108):
PNPLA3, PLEKHM3, PLCB1, CDS2, RASGRP1, PNPLA4, STAC3, PRKCD, MOGAT3, VAV2, AWAT1, GAL3ST1, MOGAT2, MYO9B, GMIP, VAV3, DGAT1, PCYT1A, DGKE, PLCD3, TNS2, DGKA, RASGRP4, PLCG1, SGMS1,
CHPT1, AGK, UNC13C, LIPF, PNLIPRP1, LIPE, PRKCQ, ARHGAP45, CDIPT, PRKCB, DGKI, DGKH, CDS1, DGKG, PLCH1, DGKD, AKAP13, LIPC, PLPP3, CEL, PLCE1, PLEKHM1, PRKD2, ARAF, PLCH2,
PRKCG, DGAT2L6, PLPP2, PLCB2, DGKK, PLCG2, BRAF, TRPC3, PLCD1, ROCK1, RAF1, UNC13A, PNLIPRP3, PLCD4, LPL, PRKD1, PITPNM1, PGS1, CDC42BPG, KSR2, ARHGEF28, PNLIP, PNLIPRP2, DGKQ, PLCB4,
UNC13B, PRKCH, PRKD3, DAGLB, DGKB, DGAT2, RASSF1, ARHGAP29, TRPC7, TRPC6, DEF8, CDC42BPB, PRKCE, ARHGEF2, SGMS2, PRKCI, PLCZ1, PLPP1, SLC27A1, PLCB3, PRKCZ, PNPLA2, CIT, CDC42BPA, LIPG,
PRKCA, MOGAT1, RASGRP2, RAPGEF2, DAGLA, ROCK2, KSR1, AWAT2

Link: http://www.hmdb.ca/metabolites/HMDB56261
